Organism: Homo sapiens
Source: MSigDB 2026.2.Hs, Human Phenotype Ontology

Members (406):
ABL1, ACTA2, ADGRV1, ADNP, AEBP1, AFF3, AGA, AHCY, AHDC1, ALDH18A1, ALDH3A2, ALG14, ALG2, ALMS1, AMMECR1, AMOTL1, ANOS1, AP1G1, AP4B1, AP4E1, AP4M1, AP4S1, APC2, ARHGAP19, ARX,
ASCC3, ASPH, ASXL3, ATCAY, ATP1A2, ATP1A3, ATP6AP2, ATP6V0A2, ATP6V1B2, ATP6V1E1, ATP7A, ATR, ATRX, B3GALT6, B3GAT3, B4GALT7, BAZ1B, BCL11A, BCR, BGN, BICD2, BPTF, BRCA1, BRCA2, BRF1,
BRIP1, BRWD3, BSCL2, BUD23, C12orf57, CACHD1, CACNA1A, CACNA1C, CADM3, CANT1, CBFB, CCDC141, CCNK, CDC42BPB, CDK10, CEP152, CFL2, CHCHD10, CHD7, CHD8, CHST3, CIC, CILK1, CLCN4, CLDN11,
CLIP2, CNOT3, COL12A1, COL1A1, COL1A2, COL27A1, COL2A1, COL5A1, COL5A2, COL9A1, COL9A3, COMP, COPB1, CPA6, CREBBP, CRKL, CRLF1, CSGALNACT1, CTCF, CTSC, CUL4B, CUL7, CWC27, DACT1, DCC,
DHX30, DLG4, DMD, DNAJC30, DPAGT1, DPH1, DPH2, DPH5, DPM3, DUSP6, DYM, EBF3, EFEMP1, EFEMP2, EGR2, EHMT1, EIF3F, EIF4H, EIF5A, ELN, EMILIN1, EMX2, EP300, ERCC4, ERI1,
EXOC6B, EXT2, FAAP100, FAM177A1, FANCA, FANCB, FANCC, FANCD2, FANCE, FANCF, FANCG, FANCI, FANCL, FANCM, FBLN5, FBN1, FBXO11, FBXO22, FEZF1, FGD1, FGF13, FGF17, FGF8, FGFR1, FIBP,
FKBP14, FKBP6, FLI1, FLNA, FLNB, FLRT3, FMR1, FOXE3, FOXG1, GABRA1, GABRD, GABRG2, GAN, GARS1, GATA4, GDF11, GDF5, GDF6, GFPT1, GJA5, GJA8, GMPPB, GNB1, GNPTG, GON4L,
GORAB, GRIA3, GRIN2B, GRIN2D, GTF2I, GTF2IRD1, GTF2IRD2, GTPBP1, GTPBP2, H3-3B, H4C11, H4C5, HCN1, HDAC8, HEATR3, HERC1, HESX1, HEY2, HIVEP2, HK1, HNRNPH2, HNRNPK, HOXA13, HS6ST1, HSPG2,
IARS2, IFITM5, IL17RD, IPO8, IQSEC2, JARID2, JKAMP, KAT6A, KCNH1, KCNN3, KDELR2, KDM2B, KDM6B, KMT2A, L1CAM, LAS1L, LIMK1, LMNA, LMX1B, LOX, LRRC7, MAB21L2, MAD2L2, MAPK1, MAPRE2,
MAT2A, MED12, MED12L, MED16, METTL23, METTL27, MFAP5, MGAT2, MMP2, MORC2, MPV17, MPZ, MSL2, MT-TL2, MTOR, MTR, MYH11, MYH3, MYH7, MYLK, MYPN, NAA20, NCF1, NDNF, NDRG1,
NDST1, NDUFAF6, NONO, NPR3, NSD1, PACS1, PALB2, PCDH19, PDE4D, PEX6, PHF8, PIEZO2, PIGG, PLOD1, PMM2, PMP22, PMPCA, PPIB, PRDM5, PRKG1, PRKG2, PROK2, PROKR2, PRR12, PRRT2,
PRX, PSMD12, PTBP1, PUF60, PYCR1, PYROXD1, RAB33B, RAB3GAP2, RAB7A, RAD51, RAD51C, RAI1, RBSN, REL, RFC2, RFWD3, RHOBTB2, RIN2, RLIM, RNU2-2, RNU4-2, RNU5B-1, RPS6KA3, RSPRY1, RTN2,
RYR1, SALL1, SALL4, SARS1, SBF1, SBF2, SCAF4, SCARF2, SCN1A, SCN1B, SCN2A, SCN9A, SCO2, SEC23A, SELENON, SEMA3A, SH3TC2, SIL1, SKI, SLC10A7, SLC13A1, SLC16A2, SLC1A3, SLC26A2, SLC29A3,
SLC2A1, SLC32A1, SLC37A4, SLC39A13, SLC5A7, SLC9A7, SLX4, SMAD2, SMAD3, SMAD4, SMARCA2, SMC5, SNRPN, SOX10, SOX5, SOX9, SPEN, SPIN4, SPRED2, SPRTN, SPRY4, SPTAN1, STAG2, STX1A, STX1B,
SYT2, TACR3, TAF4, TAOK1, TBC1D23, TBL1XR1, TBL2, TBX4, TCF4, TDO2, TET3, TFE3, TGFB1, TGFB2, TGFB3, TGFBR1, TGFBR2, THSD4, TLK2, TMCO1, TMEM270, TNXB, TONSL, TPM2, TPM3,
TPR, TRA2B, TRAF7, TRIO, TRMT1, TRPM3, TRPS1, TRPV4, TTN, UBAP2L, UBE2A, UBE2T, UCHL1, UNC13A, USP9X, VLDLR, VPS13B, VPS37D, WAC, WASF1, WBP4, WDR11, WSB2, XPO1, XRCC2,
XYLT1, XYLT2, ZDHHC9, ZEB2, ZNF148, ZNF469

Gene set: HP_PES_PLANUS
Pes planus. A foot where the longitudinal arch of the foot is in contact with the ground or floor when the individual is standing; or, in a patient lying supine, a foot where the arch is in contact with the surface of a flat board pressed against the sole of the foot by the examiner with a pressure similar to that expected from weight bearing; or, the height of the arch is reduced. [https://orcid.org/0000-0002-0736-9199, PMID:19125433]
Exact source: HP:0001763
